Gene set: Early endosome
Species: Homo sapiens
Database: Enrichr library Jensen COMPARTMENTS
Set type: proteins located in a subcellular compartment
Resource: http://compartments.jensenlab.org/

Genes (299):
ABCA7 ACKR1 ACKR2 ACKR3 ACKR4 ADRB1 ADRB2 AKT2 ALS2 ANGPTL3 ANKFY1 ANKRD13B ANKRD27 ANXA1 ANXA2 AOC3 AP1AR APOA1 APOA2 APOA4 APOB APOC2 APOC3 APOE APPL1
APPL2 ARF6 ARRDC3 ARRDC4 ASTN2 ATP11A ATP11B ATP6V0D1 ATP6V0D2 ATP9A B2M BLOC1S1 BOK C1orf210 CAV1 CCDC154 CCDC93 CD1E CD207 CD4 CD8B CFTR CHMP1A CLCN3 CLCN4
CLIP3 CLN3 CLVS1 CLVS2 CNTNAP2 COMMD1 CORO1A CXCR4 CYTIP DBNL DERL1 DERL2 DIAPH2 DKK1 DNAJC13 DNER DYSF ECE1 ECPAS EEA1 EGFR EHD1 EHD4 ENTR1 EPHA3
EPHA4 EPHA8 EPHB1 EPS15 EQTN F2R F2RL1 FAM21D FCGR1A FCGR1BP FGD2 FGD5 FIG4 FKBP15 FLOT1 FZD5 GJA1 GPER1 GPR107 GRIPAP1 HAVCR2 HFE HGS HLA-A HLA-B
HLA-C HLA-E HLA-F HLA-G HMGB1 HPS6 HSD17B6 HSPD1 IGF2R INPP5B INPP5F KCNH1 KCNQ1 KDR KIAA0319 KIF16B KIFC1 KREMEN2 LAMP3 LAMP5 LDLR LDLRAD4 LDLRAP1 LIPG LLGL1
LMTK2 LNPEP LRP6 MAGEL2 MAP2K1 MAP2K2 MAPK1 MAPK3 MARCHF1 MARCHF3 MARCHF8 MGRN1 MIB2 MLC1 MMGT1 MTMR2 MTMR4 MVB12B MYO1B NEURL1B NF2 NIPA1 NIPA2 NISCH NOX1
NRP1 NTRK1 NUCB1 NUMB OCRL PACSIN2 PARM1 PCSK9 PHB1 PHETA1 PHETA2 PI4K2A PIKFYVE PLA2G4B PLEKHF2 PLEKHJ1 PMEPA1 PML PRDX3 PTP4A1 PTP4A2 PTP4A3 PTPN1 PTPN23 RAB11FIP5
RAB14 RAB17 RAB1A RAB21 RAB22A RAB29 RAB31 RAB32 RAB38 RAB5A RAB5B RAB5C RABEP1 RABEP2 RABGAP1L RABGEF1 RAC1 RAP1A RAP1GAP RAPGEF1 RASGEF1B RBSN RCC2 REP15 RET
RHOB RHOD RIN3 RND2 RNF11 RPS6KC1 RUBCN RUFY1 RUSC1 SAMD9L SGK3 SH3GL1 SH3GL3 SIAH1 SIAH2 SLC11A2 SLC35D3 SLC9A6 SNX1 SNX12 SNX13 SNX16 SNX17 SNX19 SNX2
SNX20 SNX21 SNX27 SNX3 SNX31 SNX4 SNX5 SNX6 SNX8 SORL1 SORT1 ST8SIA2 STAM STAM2 STAMBP STEAP2 STX6 STX7 STX8 SYNDIG1 TBC1D16 TF TGFBRAP1 TICAM2 TLR3
TM9SF4 TMEM127 TMEM163 TMEM165 TMEM184A TMEM230 TMEM9B TOM1 TRAK1 TRAK2 TRIM27 TRIM3 TSG101 USP10 USP8 UTS2R UVRAG VAC14 VAMP8 VCAM1 VIPAS39 VPS16 VPS18 VPS26A VPS26B
VPS28 VPS29 VPS33A VPS33B VPS35 VPS35L VPS41 VPS4A VPS8 WASF2 WASH4P WASH6P WASHC2A WASHC2C WASHC3 WASHC4 WASHC5 WDFY1 WDFY2 WLS WNT3A ZFYVE16 ZFYVE28 ZFYVE9
